# transcription elongation by RNA polymerase II

Organism: Drosophila melanogaster
Source: Gene Ontology annotations
Aspect: biological process
Evidence codes: IBA biological aspect of ancestor; IC inferred by curator; IDA direct assay; IEA electronic annotation; IMP mutant phenotype; ISS sequence or structural similarity; NAS non-traceable author statement

The extension of an RNA molecule after transcription pausing and promoter clearance at an RNA polymerase II promoter by the addition of ribonucleotides catalyzed by RNA polymerase II.

Genes annotated directly (16):
- atms (antimeros): involved in, NAS PMID:29078288; IEA
- Atu (Another transcription unit): involved in, NAS PMID:29078288; IEA; IBA
- Cdk9 (Cyclin-dependent kinase 9): involved in, IDA PMID:1569941; IBA
- CG10887 (uncharacterized protein): involved in, IEA; IBA
- Ctr9 (Ctr9): involved in, NAS PMID:29078288; IBA
- Eaf (ELL-associated factor): involved in, IEA; IBA
- EloA (Elongin A): involved in, IDA PMID:15509793; IMP PMID:15611125; IC PMID:24204884; IEA; 1 more
- EloB (Elongin B): involved in, IC PMID:24204884; IEA
- EloC (Elongin C): involved in, IC PMID:24204884
- hyx (hyrax): involved in, NAS PMID:29078288; IEA
- Rtf1 (Rtf1): involved in, NAS PMID:29078288
- spt4 (spt4): involved in, IDA PMID:12782658; IDA PMID:20534440; ISS; IBA
- Spt5 (Spt5): involved in, IDA PMID:12782658; IDA PMID:20534440; ISS; IBA
- TfIIFalpha (Transcription factor IIFalpha): involved in, IDA PMID:7596813; IDA PMID:8175788
- TfIIFbeta (Transcription factor TFIIFbeta): involved in, IDA PMID:7596813; IDA PMID:8175788; IEA
- TfIIS (RNA polymerase II elongation factor): involved in, IEA; ISS; IBA

Genes annotated directly: involved in, IEA (6):
CG12674, CG6220, e(y)2, e(y)2b, Polr2M, Su(Tpl)

Genes annotated directly: involved in, IBA (6):
CG40228, CG6244, CG8117, CG9899, PCID2, Spt6

Complexes and other annotated entities (3):
- DSIF transcription elongation complex: involved in, IDA PMID:20534440
- General transcription factor TFIIF complex: involved in, IDA PMID:7596813
- PAF1 complex: involved in, NAS PMID:29078288

Further genes annotated to more specific terms (4):
- CG8569 (uncharacterized protein)
- dre4 (dre4)
- Ndf (Nucleosome-destabilizing factor)
- Polr2I (RNA polymerase II subunit I)

Identifier: GO:0006368
Synonyms: RNA elongation from Pol II promoter; transcription elongation by RNA polymerase II promoter; transcription elongation from RNA polymerase II promoter
Parent terms: is a DNA-templated transcription elongation; part of transcription by RNA polymerase II
Child terms with annotated genes: maintenance of transcriptional fidelity during transcription elongation by RNA polymerase II (1); transcription elongation-coupled chromatin remodeling (5)
